# BL7558 (UPF1)

Organism: Homo sapiens
Source: Harmonizome dataset NURSA Protein Complexes
Set type: protein complex
Association: protein-protein complex associations by identification of protein in complex recovered using IP-MS
Measurement: protein complex by immuno-precipitation followed by mass spectrometry

Genes (234):
ACTG1, ACTG2, ANKRD62, ANLN, API5, ARHGEF2, BAIAP2, BLM, BYSL, C4B, CCAR1, CCAR2, CCT2, CDK9, CEP170, CHD5, CHD8, CHERP, CKAP5, CLASP1, CLASP2, CMTR1, CNOT1, CNOT6L, COIL,
CPSF1, CSPP1, CTNND1, DBT, DCD, DDB1, DDIT4, DDX17, DDX19A, DDX23, DDX39A, DDX3Y, DDX46, DDX5, DDX52, DDX56, DHX15, DHX8, DIDO1, DLAT, DLST, DNA2, DNM1L, DNM2, DSP,
DZANK1, EBNA1BP2, ECT2, EEF1A1, EEF1A2, EFTUD2, EIF2S1, EIF4A2, EIF4A3, EIF4G1, ELOA, ESRP2, EWSR1, EXOSC10, EXOSC2, FIP1L1, FLNA, FNBP4, FNDC11, FUS, GATAD2B, GNGT1, GTF2I, HCFC1, HDAC1,
HELLS, HIP1R, HLTF, HNRNPA1, HNRNPA2B1, HNRNPA3, HNRNPF, HNRNPK, HNRNPM, HNRNPR, HNRNPU, HNRNPUL1, HNRNPUL2, HSP90AA1, HSP90AB1, HSPA1B, HSPA2, HSPA5, HSPA6, HSPA8, HSPD1, IQGAP1, IRS2, KHDRBS1, KIF22,
KIF23, KIF2C, KIFC1, KPNA1, LMNA, LRRC40, LRRN1, MAD1L1, MAGED2, MATR3, MKI67, MSH2, MSH6, MTA2, NACC1, NAT10, NIPBL, NKRF, NOLC1, NONO, NOP56, NPM1, NSD3, NUCLEOLIN, NUDCD1,
NUMA1, NUP153, NUP155, PABPC4, PARP1, PATL1, PAXBP1, PCBP1, PCBP2, PCBP3, PDCD10, PDCD6IP, PDHA1, PDHB, PDHX, PDS5A, PFKP, PKP3, POLDIP3, POLR1A, POLR1E, PRKDC, PRPF6, PRPF8, PTBP1,
RACGAP1, RAD50, RANGAP1, RAVER1, RBBP5, RBM14, RBM15, RBM17, RBM25, RBM39, RFC1, RFC2, RFC3, RFC4, RFC5, RIF1, RPA2, RPL8, RPRD2, RPS3, RPS3A, RPS4Y1, RPS6KA4, RPS8, RUVBL1,
RUVBL2, RXRB, SAMD4B, SCYL2, SEPTIN9, SF3B1, SF3B2, SF3B3, SFPQ, SMARCA4, SMARCC2, SMC1A, SMC3, SMG1, SNRPB2, SP1, SRRM2, STAT3, TAF10, TARDBP, TBC1D20, TCOF1, TFIP11, TMPO, TOP1,
TOP2A, TOP2B, TPX2, TRIP13, TTK, TTN, TUBA1C, TUBA3E, TUBB, TUBB2A, TUBB4B, TUBB6, TUBB7P, U2AF1, U2SURP, UBA52, UBAP2L, UBQLN1, UBQLN4, UBTF, UPF1, UPF2, UPF3A, UPF3B, VIM,
VPS52, WIZ, WRNIP1, XRCC5, XRCC6, XRN2, ZFR, ZGPAT, ZNF326
